Gene list: Input Gene List from ESCAPE, dataset: 8lm1o
Species: Homo sapiens
Database: Enrichr library Enrichr Users Contributed Lists 2020
Set type: gene lists contributed by users
Resource: https://maayanlab.cloud/Enrichr

Genes (68):
A2M ACER2 ADM ADRA2B AGRP AHSP ALAS2 ANKRD37 APOC1 CD74 CH25H CXCL10 CXCL9 CYBB FABP7 FKBP5 FN1 GBP1 GBP2 GBP3 GHRH GYPA GYPB GYPE HIF3A
IER3 IFIT1 IFIT1B IFIT3 IFITM2 IFITM3 IGFBP7 IL1R1 IL2RG ISG20 LCN2 LHX9 LRG1 MAP3K6 MERTK MGP NPY NTS OSMR PGLYRP1 PHYHD1 PLIN4 POMC PTGS2 RBM3
RGS16 RNY1 RSAD2 SCGB3A1 SLC4A1 SULT1A1 SULT1A2 SULT1A3 SULT1A4 TGM2 TXNIP UBE2L6 USP18 USP41P VWF WNT3 XDH ZBTB16
